# Gestational Trophoblastic Disease GTD

Organism: Homo sapiens
Source: Enrichr library MAGMA Drugs and Diseases
Set type: genes mapped to variants associated with a trait
Resource: https://github.com/nybell/drugsets/tree/main/DATA/GENESETS

Genes (17):
ALOX15, APEX1, AR, CYP1A2, CYP2D6, CYP3A4, EHMT2, ESR1, HTT, NR3C1, POLR2A, PPARD, RECQL, RORC, RXRA, THRB, VDR
